leucine metabolic process
Homo sapiens, Harmonizome dataset GO Biological Process Annotations 2023

The chemical reactions and pathways involving leucine, 2-amino-4-methylpentanoic acid. (Gene Ontology, GO_0006551)

Link: http://amigo.geneontology.org/amigo/term/GO_0006551
Set type: biological process
Association: gene-biological process associations from curated gene annotations
Measurement: association by literature curation

Genes (7):
BCAT1, BCAT2, HMGCL, HMGCLL1, IVD, MCCC1, MCCC2
